MP_INCREASED_EMBRYO_SIZE
Mus musculus, MSigDB 2026.2.Mm, Mammalian Phenotype Ontology

larger proportions of embryo compared to littermates or other controls (sensu Mus: up to E14, or the completion of organogenesis)

Exact source: MP:0001699

Members (8):
- Ptch1 (patched 1)
- Vezf1 (vascular endothelial zinc finger 1)
- Smarcc2 (SWI/SNF related BAF chromatin remodeling complex subunit C2)
- Igf2r (insulin-like growth factor 2 receptor)
- Gli3 (GLI-Kruppel family member GLI3)
- Gpc3 (glypican 3)
- Crb2 (crumbs family member 2)
- Pdgfra (platelet derived growth factor receptor, alpha polypeptide)
